Organism: Xenopus laevis
Source: Gene Ontology annotations
Aspect: cellular component
Evidence codes: IEA electronic annotation; ISS sequence or structural similarity

Genes annotated directly (3):
- mad2l2.S (mitotic arrest deficient 2 like 2 S homeolog): part of, ISS
- rev3l.L: part of, IEA
- rev3l.S: part of, IEA

GO term: zeta DNA polymerase complex
A heterodimeric DNA polymerase complex that catalyzes error-prone DNA synthesis in contexts such as translesion synthesis and double-stranded break repair. First characterized in Saccharomyces, in which the subunits are Rev3p and Rev7p; a third protein, Rev1p, is often associated with the polymerase dimer.
Identifier: GO:0016035
Parent terms: is a DNA polymerase complex
